Organism: Rattus norvegicus
Source: Gene Ontology annotations
Aspect: biological process
Evidence codes: ISO sequence orthology

Genes annotated directly (1):
- Lamb2 (laminin subunit beta 2): acts upstream of or within, ISO

GO term: metanephric glomerular basement membrane development
The process whose specific outcome is the progression of the metanephric glomerular basement membrane over time, from its formation to the mature structure. The metanephric glomerular basement membrane is the basal laminal portion of the metanephric glomerulus which performs the actual filtration.
Identifier: GO:0072274
Parent terms: is a glomerular basement membrane development; part of metanephric glomerulus development
